# tfpi2

Organism: Homo sapiens
Source: Harmonizome dataset GeneRIF Biological Term Annotations
Set type: biological term
Association: gene-biological term associations from literature-supported statements describing functions of genes
Measurement: association by literature curation

tissue factor pathway inhibitor 2. This gene encodes a member of the Kunitz-type serine proteinase inhibitor family. The protein can inhibit a variety of serine proteases including factor VIIa/tissue factor, factor Xa, plasmin, trypsin, chymotryspin and plasma kallikrein. This gene has been identified as a tumor suppressor gene in several types of cancer. Alternative splicing results in multiple transcript variants. [provided by RefSeq, Aug 2012] (NCBI Entrez Gene Database, 7980)

Genes (25):
TFPI2, TIMP2, MIR616, F5, PSAP, MYCN, PLG, TNF, HPSE2, TGFBI, CD24, FBN2, SRC, VEGFA, CLDN6, PTGS2, KLF6, KDM1A, RBP4, ADAMTS1, F2R, RBP1, KDM1B, TMEFF2, C1QBP
